Gene list: MIR1302-2HG
Species: Homo sapiens
Database: Enrichr library lncHUB lncRNA Co-Expression
Set type: genes whose expression correlates most with the named gene across public RNA-seq samples
Resource: https://amp.pharm.mssm.edu/lnchub/

Genes (100):
AAAS, ABHD10, ACAD10, ACO2, ANKS3, ATP6V0C, ATP6V0D2, ATP6V1B1, ATP6V1F, ATXN7L2, BICDL1, BIVM, BSG, BSND, C20orf96, C3orf18, CCDC106, CCDC198, CLCNKB, CLNK, CLTRN, CNPPD1, COG8, COQ9, CYREN,
DEFB1, DGLUCY, DMRT2, DMTN, DOC2A, DUSP15, DYNC2LI1, ECI1, EMX2, ENKD1, FAM131C, FBXL9P, FOXI1, FUZ, FXYD2, FXYD6-FXYD2, GALNT11, GATB, GLIS2, HAGHL, HCFC1R1, HNF1B, HOXA3, HOXC4, IDH3B,
IMPA2, INSYN1, KATNAL2, KCP, LIAT1, LYG1, MAP3K12, MMP24, MMP24OS, MTFR1L, NDUFA5, NINL, ODAD3, OGDHL, PACRG, PAX2, PCED1A, PCSK4, PIGQ, PJVK, PKHD1, POU3F3, PPARGC1A, PTH2R, RAB11FIP3,
RHEX, RSPH14, SCIN, SH2B1, SLC25A11, SLC2A11, SLC39A13, SLC4A1, SMTNL2, SOX12, TBC1D14, TEX264, TMEM129, TMEM139, TMEM143, TPK1, TSPAN33, VEGFB, VPS37D, WASHC1, WDR91, WIPI2, ZKSCAN7, ZNF334, ZNF775
